# GOMF_G_PROTEIN_ACTIVITY

Organism: Homo sapiens
Source: MSigDB 2026.2.Hs, GO molecular function

G protein activity

Members (154):
RAB34, GNG2, RAB15, KRAS, RALA, RAB3C, GNAT2, RAB22A, RHOD, RAB39A, GNG3, ARF1, RAB11A, GNG4, RHOQ, RAB24, RRAS2, RHOJ, RAB8A, RAB4A, RAP1A, ARL3, GNG12, RAB14, RASEF,
RAB6D, ADRB3, RAB40A, RAB20, RAB40B, RAB40AL, RAB7A, GNG5, RAB8B, RAB39B, RHOC, RALB, RAB33B, RAB2B, GNAL, GNAT1, RHOU, RAB18, RAB1B, RASL12, RIT1, RAB12, RHOA, RASL10B, GNA11,
RAB3D, ARF6, RAB25, GNGT2, RAB27A, GNAI2, RAB10, GNAT3, RABL3, RAB40C, ARL2, RIT2, RAB5A, RAC1, RAB32, GNAS, GBP1, MRAS, RAB1A, RASL11A, RAB6C, RAB42, GNG8, RAB43, RHOB,
RAB36, GNAO1, RAB28, RAP2B, RHOF, HRAS, RHOH, RRAS, RHOBTB2, RAB29, RAB6A, GNAZ, RND2, CDC42, RABL6, RAB9B, RND3, RABL2A, RAB35, RERGL, RAB7B, RAN, GNGT1, RAB3B, RAP2C,
RAP2A, SAR1A, RAP1B, RAB31, RAB26, RAB3A, RASL10A, IRGM, RAB23, RHOG, RAB9A, RAB27B, GNA12, ERAS, RAC3, GNG14, RAB2A, GNA14, RHOBTB1, RAP1BL, RHOV, RERG, RAC2, RAB6B, RAB4B,
RAB17, ARL8B, CRACR2A, RND1, GNG7, RAB1C, RAB13, RAB38, SAR1B, RASL11B, GNG11, RAB21, RAB5C, RABL2B, GNG10, RAB33A, RAB30, RAB5B, GNAI3, GNAQ, GNG5B, NRAS, RAB41, RAB44, RAB37,
GNAI1, GNA13, RAB11B, RAB19

Exact source: GO:0003925
